# phagocyte bactericidal dysfunction

Organism: Homo sapiens
Source: Harmonizome dataset DISEASES Text-mining Gene-Disease Association Evidence Scores
Set type: disease
Association: gene-disease associations from automated text-mining of biomedical literature
Measurement: association by text-mining

A primary immunodeficiency disease where phagocytes have a diminished ability to fight bacterial infection. (Human Disease Ontology, DOID_3262)

Genes (65):
- CYBB (cytochrome b-245 beta chain)
- DECR1 (2,4-dienoyl-CoA reductase 1)
- NCF1C (neutrophil cytosolic factor 1C (pseudogene))
- NCF1 (neutrophil cytosolic factor 1)
- CYBA (cytochrome b-245 alpha chain)
- NCF2 (neutrophil cytosolic factor 2)
- CAT (catalase)
- DUOX1 (dual oxidase 1)
- DUOX2 (dual oxidase 2)
- NCF4 (neutrophil cytosolic factor 4)
- SLC35A1 (solute carrier family 35 member A1)
- FERMT3 (FERM domain containing kindlin 3)
- GCDH (glutaryl-CoA dehydrogenase)
- RAC2 (Rac family small GTPase 2)
- NOXA1 (NADPH oxidase activator 1)
- PEX16 (peroxisomal biogenesis factor 16)
- NKX6-2 (NK6 homeobox 2)
- NOXO1 (NADPH oxidase organizer 1)
- ITGB2 (integrin subunit beta 2)
- XK (X-linked Kx blood group antigen, Kell and VPS13A binding protein)
- DAO (D-amino acid oxidase)
- GLYAT (glycine-N-acyltransferase)
- MPO (myeloperoxidase)
- CD53 (CD53 molecule)
- IL4I1 (interleukin 4 induced 1)
- CXXC5 (CXXC finger protein 5)
- OLFM4 (olfactomedin 4)
- ITGAM (integrin subunit alpha M)
- RASD1 (ras related dexamethasone induced 1)
- CXCR1 (C-X-C motif chemokine receptor 1)
- CD34 (CD34 molecule)
- RAG2 (recombination activating 2)
- TADA1 (transcriptional adaptor 1)
- AOX1 (aldehyde oxidase 1)
- RAP1A (RAP1A, member of RAS oncogene family)
- RAC1 (Rac family small GTPase 1)
- SELE (selectin E)
- SCAI (suppressor of cancer cell invasion)
- CXCR2 (C-X-C motif chemokine receptor 2)
- GZMM (granzyme M)
- LST1 (leukocyte specific transcript 1)
- IDO1 (indoleamine 2,3-dioxygenase 1)
- CD226 (CD226 molecule)
- SORL1 (sortilin related receptor 1)
- SELL (selectin L)
- SGCD (sarcoglycan delta)
- IL2RG (interleukin 2 receptor subunit gamma)
- CD4 (CD4 molecule)
- FXYD5 (FXYD domain containing ion transport regulator 5)
- LMO2 (LIM domain only 2)
- SRI (sorcin)
- LBR (lamin B receptor)
- ITGA4 (integrin subunit alpha 4)
- ESAM (endothelial cell adhesion molecule)
- SP1 (Sp1 transcription factor)
- FYN (FYN proto-oncogene, Src family tyrosine kinase)
- VCAM1 (vascular cell adhesion molecule 1)
- ICAM1 (intercellular adhesion molecule 1)
- EDA (ectodysplasin A)
- ITGAL (integrin subunit alpha L)
- C3 (complement C3)
- SMAD2 (SMAD family member 2)
- RAC3 (Rac family small GTPase 3)
- CXCL12 (C-X-C motif chemokine ligand 12)
- SELP (selectin P)
